BIOCARTA_PLCE_PATHWAY
Rattus norvegicus, MSigDB C2, Enrichment Map gene sets

Note: members projected from human orthologs

Genes (9):
Plce1, Prkar2a, Prkar1b, Prkacb, Adrb2, Rap2b, Adcy1, Prkar2b, Ptger1
